Gene list: choroiditis
Species: Homo sapiens
Database: Harmonizome dataset DISEASES Text-mining Gene-Disease Association Evidence Scores
Set type: disease
Association: gene-disease associations from automated text-mining of biomedical literature
Measurement: association by text-mining

Genes (22):
- MBD5 (methyl-CpG binding domain protein 5)
- SAG (S-antigen visual arrestin)
- CD4 (CD4 molecule)
- IFI30 (IFI30 lysosomal thiol reductase)
- ACE (angiotensin I converting enzyme)
- CD80 (CD80 molecule)
- LYZ (lysozyme)
- CFH (complement factor H)
- CFB (complement factor B)
- ACKR1 (atypical chemokine receptor 1 (Duffy blood group))
- RBP3 (retinol binding protein 3)
- HTRA1 (HtrA serine peptidase 1)
- GJB6 (gap junction protein beta 6)
- VEGFA (vascular endothelial growth factor A)
- ERAS (ES cell expressed Ras)
- RBFOX3 (RNA binding fox-1 homolog 3)
- AHR (aryl hydrocarbon receptor)
- PRRC2A (proline rich coiled-coil 2A)
- F8 (coagulation factor VIII)
- C3 (complement C3)
- TNC (tenascin C)
- TNF (tumor necrosis factor)
